NADH dehydrogenase activity
Nakaseomyces glabratus CBS 138, Gene Ontology annotations

Catalysis of the reaction: NADH + H+ + acceptor = NAD+ + reduced acceptor.

Identifier: GO:0003954
Parent terms: is a oxidoreductase activity, acting on NAD(P)H
Aspect: molecular function
Evidence codes: IEA electronic annotation

Genes annotated directly (1):
- CAGL0B02431g: enables, IEA
